# bile acid:sodium symporter activity (GO:0008508)

Organism: Mus musculus
Source: miEAA, GO Annotations indirect mature

microRNAs (20):
mmu-miR-1192, mmu-miR-149-5p, mmu-miR-1897-5p, mmu-miR-1938, mmu-miR-3064-5p, mmu-miR-3085-3p, mmu-miR-3087-3p, mmu-miR-329-3p, mmu-miR-342-5p, mmu-miR-3470b, mmu-miR-362-3p, mmu-miR-466i-3p, mmu-miR-466m-3p, mmu-miR-466o-3p, mmu-miR-466q, mmu-miR-495-3p, mmu-miR-574-3p, mmu-miR-705, mmu-miR-763, mmu-miR-9-5p
